Relations of Homo sapiens GDPD5 in MSigDB transcription factor motif sets, through Pathway Commons

GDPD5 has its expression controlled by CEBPB; ELF1; ETS1; ETV4; NF1; REL; RELA.